# respiratory failure

Organism: Mus musculus
Source: Rat Genome Database disease ontology annotations
Evidence codes: IEP expression pattern; IMP mutant phenotype; ISO sequence orthology

A lung disease characterized by inadequate gas exchange by the respiratory system.

Genes annotated directly (120):
- Ifih1 (interferon induced with helicase C domain 1): ISO from ClinVar PMID:24686847
- Snupn (snurportin 1): ISO from ClinVar PMID:25741868
- Ugp2 (UDP-glucose pyrophosphorylase 2): ISO from ClinVar PMID:25741868
- Creld1 (cysteine-rich with EGF-like domains 1): ISO from ClinVar PMID:25741868
- Hydin (HYDIN, axonemal central pair apparatus protein): ISO from ClinVar PMID:25741868
- Arhgef9 (CDC42 guanine nucleotide exchange factor 9): ISO from ClinVar PMID:28492532
- Vars2 (valyl-tRNA synthetase 2, mitochondrial): ISO from ClinVar PMID:25741868
- Crebbp (CREB binding protein): ISO from ClinVar PMID:25741868
- Asah1 (N-acylsphingosine amidohydrolase 1): ISO from ClinVar PMID:24355074
- Syne2 (spectrin repeat containing, nuclear envelope 2): ISO from ClinVar PMID:28492532
- Mbl2 (mannose-binding lectin (protein C) 2): ISO PMID:18582923
- Col6a2 (collagen, type VI, alpha 2): ISO from ClinVar PMID:17886299
- Abcb11 (ATP-binding cassette, sub-family B member 11): ISO from ClinVar PMID:10579978
- Hexa (hexosaminidase A): ISO from ClinVar PMID:10083731
- Polg (polymerase (DNA directed), gamma): ISO from ClinVar PMID:11555352
- Aldh18a1 (aldehyde dehydrogenase 18 family, member A1): ISO from ClinVar PMID:28492532
- Kcnq1 (potassium voltage-gated channel, subfamily Q, member 1): ISO from ClinVar PMID:12566525
- Gucy2e (guanylate cyclase 2e): ISO from ClinVar PMID:10951519
- Wdr37 (WD repeat domain 37): ISO from ClinVar PMID:25741868
- Mapt (microtubule-associated protein tau): ISO from CTD PMID:14595660
- Ryr1 (ryanodine receptor 1, skeletal muscle): ISO from ClinVar PMID:20301325; ISO from ClinVar PMID:25741868
- Agtpbp1 (ATP/GTP binding protein 1): ISO from ClinVar PMID:25741868
- Ecel1 (endothelin converting enzyme-like 1): IMP PMID:10400672
- Inpp5e (inositol polyphosphate-5-phosphatase E): ISO from ClinVar PMID:15786477
- Il15 (interleukin 15): ISO PMID:20003352
- Nars2 (asparaginyl-tRNA synthetase 2 (mitochondrial)(putative)): ISO from ClinVar PMID:28492532
- Mybpc3 (myosin binding protein C, cardiac): ISO from ClinVar PMID:16199547
- Dync2h1 (dynein cytoplasmic 2 heavy chain 1): ISO from ClinVar PMID:19442771
- Il18 (interleukin 18): ISO PMID:19357034
- Pdyn (prodynorphin): ISO from CTD PMID:6662192
- Csgalnact1 (chondroitin sulfate N-acetylgalactosaminyltransferase 1): ISO from ClinVar PMID:28492532
- Tlk2 (tousled-like kinase 2 (Arabidopsis)): ISO from ClinVar PMID:28492532
- Brca2 (breast cancer 2, early onset): ISO from ClinVar PMID:12655567
- Spop (speckle-type BTB/POZ protein): ISO from ClinVar PMID:25741868
- Fbln5 (fibulin 5): ISO from CTD PMID:12189163
- Pura (purine rich element binding protein A): ISO from ClinVar PMID:25741868
- Tnfrsf13b (tumor necrosis factor receptor superfamily, member 13b): ISO from ClinVar PMID:16007086
- Ctsc (cathepsin C): ISO from ClinVar PMID:28492532
- Bicd2 (BICD cargo adaptor 2): ISO from ClinVar PMID:23664119
- Ighmbp2 (immunoglobulin mu DNA binding protein 2): ISO from ClinVar PMID:28492532
- Slc23a1 (solute carrier family 23 (nucleobase transporters), member 1): ISO from CTD PMID:11984597
- Ift80 (intraflagellar transport 80): ISO from CTD PMID:17468754
- Tmem63b (transmembrane protein 63b): ISO from ClinVar PMID:25741868
- Mecp2 (methyl CpG binding protein 2): ISO from CTD PMID:19559301
- Gc (vitamin D binding protein): disease progression, ISO PMID:12545009
- Triobp (TRIO and F-actin binding protein): ISO from ClinVar PMID:24033266
- Itgb2 (integrin beta 2): ISO from ClinVar PMID:28492532
- Odad4 (outer dynein arm complex subunit 4): ISO from ClinVar PMID:25741868
- Dock8 (dedicator of cytokinesis 8): ISO from ClinVar PMID:25741868
- Igf1r (insulin-like growth factor I receptor): ISO from CTD PMID:20620343
- Plat (plasminogen activator, tissue): ISO from CTD PMID:25331496
- Gjb2 (gap junction protein, beta 2): ISO from ClinVar PMID:10204859
- Smn1 (survival motor neuron 1): ISO from ClinVar PMID:17761649
- H1f4 (H1.4 linker histone, cluster member): ISO from ClinVar PMID:23945933
- Nup188 (nucleoporin 188): ISO PMID:32275884
- Hesx1 (homeobox gene expressed in ES cells): ISO from ClinVar PMID:19093031
- Vrk1 (vaccinia related kinase 1): ISO from ClinVar PMID:19646678
- Arid1a (AT-rich interaction domain 1A): ISO from ClinVar PMID:25741868
- Acta1 (actin alpha 1, skeletal muscle): ISO from ClinVar PMID:25741868
- Mgme1 (mitochondrial genome maintenance exonuclease 1): ISO from CTD PMID:23313956
- Lztfl1 (leucine zipper transcription factor-like 1): ISO from CTD PMID:32558485
- Dnah9 (dynein, axonemal, heavy chain 9): ISO from ClinVar PMID:25741868
- Abca3 (ATP-binding cassette, sub-family A member 3): ISO PMID:22068586
- Pros1 (protein S (alpha)): ISO from ClinVar PMID:25741868
- Stra6 (stimulated by retinoic acid gene 6): ISO from ClinVar PMID:19839040
- Mefv (Mediterranean fever): ISO from ClinVar PMID:10090880
- Blm (Bloom syndrome, RecQ like helicase): ISO from ClinVar PMID:25741868
- Ttn (titin): ISO from ClinVar PMID:22335739
- Spata7 (spermatogenesis associated 7): ISO from ClinVar PMID:25741868
- Pigk (phosphatidylinositol glycan anchor biosynthesis, class K): ISO from ClinVar PMID:25741868
- Neb (nebulin): ISO from ClinVar PMID:24033266
- Fpr1 (formyl peptide receptor 1): ISO from ClinVar PMID:28492532
- Tbx6 (T-box 6): ISO from ClinVar PMID:28492532
- Wrn (Werner syndrome RecQ like helicase): ISO from ClinVar PMID:11863428
- Aco2 (aconitase 2, mitochondrial): ISO from ClinVar PMID:25741868
- Stxbp1 (syntaxin binding protein 1): ISO from ClinVar PMID:18414213
- Pprc1 (peroxisome proliferative activated receptor, gamma, coactivator-related 1): ISO from ClinVar PMID:25741868
- Apc (APC, WNT signaling pathway regulator): ISO from ClinVar PMID:17963004
- Col12a1 (collagen, type XII, alpha 1): ISO from ClinVar PMID:25741868
- Pnkp (polynucleotide kinase 3'- phosphatase): ISO from ClinVar PMID:10446192
- Gaa (glucosidase, alpha, acid): ISO from ClinVar PMID:11071489
- Abo (ABO, alpha 1-3-N-acetylgalactosaminyltransferase and alpha 1-3-galactosyltransferase): ISO from CTD PMID:32558485
- Tbcd (tubulin-specific chaperone d): ISO from CTD PMID:27666374
- Etfdh (electron transferring flavoprotein, dehydrogenase): ISO from ClinVar PMID:16510302
- Crat (carnitine acetyltransferase): ISO from ClinVar PMID:28492532
- Scn4a (sodium channel, voltage-gated, type IV, alpha): ISO from ClinVar PMID:1310898
- Def6 (differentially expressed in FDCP 6): ISO from ClinVar PMID:28492532
- Spg11 (SPG11, spatacsin vesicle trafficking associated): ISO from ClinVar PMID:26467025
- Morc2a (microrchidia 2A): ISO from ClinVar PMID:25741868
- Trh (thyrotropin releasing hormone): ISO from CTD PMID:1305443
- Kcnh2 (potassium voltage-gated channel, subfamily H (eag-related), member 2): ISO from ClinVar PMID:25741868
- Fra10ac1 (FRA10A associated CGG repeat 1): ISO from ClinVar PMID:25741868
- Ctnna1 (catenin alpha 1): ISO from ClinVar PMID:28492532
- Brat1 (BRCA1-associated ATM activator 1): ISO from ClinVar PMID:22279524
- Fst (follistatin): IMP PMID:7885475
- Lzts1 (leucine zipper, putative tumor suppressor 1): ISO from ClinVar PMID:28492532
- Dars2 (aspartyl-tRNA synthetase 2 (mitochondrial)): ISO from ClinVar PMID:17384640
- Hexb (hexosaminidase B): ISO from ClinVar PMID:28492532
- Chrnb2 (cholinergic receptor nicotinic beta 2 subunit): ISO from ClinVar PMID:26467025
- Itgam (integrin alpha M): ISO from ClinVar PMID:25741868
- Tgfbr1 (transforming growth factor, beta receptor I): ISO from ClinVar PMID:25741868
- Alpl (alkaline phosphatase, liver/bone/kidney): ISO from ClinVar PMID:24022022
- Chit1 (chitinase 1): ISO from ClinVar PMID:25741868
- Kit (Kit proto-oncogene receptor tyrosine kinase): ISO from ClinVar PMID:25741868
- Col1a1 (collagen, type I, alpha 1): ISO from ClinVar PMID:16786509
- Il12rb2 (interleukin 12 receptor, beta 2): ISO from ClinVar PMID:25741868
- Clcn1 (chloride channel, voltage-sensitive 1): ISO from ClinVar PMID:10737121
- Myh7 (myosin, heavy polypeptide 7, cardiac muscle, beta): ISO from ClinVar PMID:20474083
- Tph2 (tryptophan hydroxylase 2): IEP PMID:35715469
- Cacna1s (calcium channel, voltage-dependent, L type, alpha 1S subunit): ISO from CTD PMID:19822448
- Gbe1 (1,4-alpha-glucan branching enzyme 1): ISO from ClinVar PMID:25741868
- Slc25a46 (solute carrier family 25, member 46): ISO from ClinVar PMID:25741868
- Polr3a (polymerase (RNA) III (DNA directed) polypeptide A): ISO from ClinVar PMID:25741868
- Slx4 (SLX4 structure-specific endonuclease subunit): ISO from ClinVar PMID:21240277
- Pcx (pyruvate carboxylase): ISO from ClinVar PMID:28492532
- Dot1l (DOT1 like histone lysine methyltransferase): ISO from ClinVar PMID:37827158
- Col6a1 (collagen, type VI, alpha 1): ISO from ClinVar PMID:15689448
- Oprm1 (opioid receptor, mu 1): ISO from CTD PMID:27192616
- Card11 (caspase recruitment domain family, member 11): ISO from ClinVar PMID:28492532
- Sftpb (surfactant associated protein B): IMP PMID:12639841; IMP PMID:1622844; ISO PMID:12515908; 1 more

Genes annotated directly: ISO from ClinVar (16):
- Cachd1 (cache domain containing 1)
- Cacna1d (calcium channel, voltage-dependent, L type, alpha 1D subunit)
- Chd7 (chromodomain helicase DNA binding protein 7)
- Chmp2b (charged multivesicular body protein 2B)
- Eif2s3x (eukaryotic translation initiation factor 2, subunit 3, structural gene X-linked)
- Gm14569 (predicted gene 14569)
- Hnrnpu (heterogeneous nuclear ribonucleoprotein U)
- mt-Nd4 (NADH dehydrogenase 4, mitochondrial)
- Myrf (myelin regulatory factor)
- Naa30 (N(alpha)-acetyltransferase 30, NatC catalytic subunit)
- Ppfia3 (protein tyrosine phosphatase, receptor type, f polypeptide (PTPRF), interacting protein (liprin), alpha 3)
- Senp7 (SUMO1/sentrin specific peptidase 7)
- Sh2d1a (SH2 domain containing 1A)
- Stat1 (signal transducer and activator of transcription 1)
- Syn1 (synapsin I)
- Unc80 (unc-80, NALCN activator)

Further genes annotated to more specific terms (259):
Ace2, Sftpc, Hspg2, Dok7, Tardbp, Med11, Nlrp3, Mybpc1, Arid1b, Pex1, Timp1, Slc12a2, Nfix, Mirlet7b, Zfp865, Tlr4, Nsd1, Klhl40, Il9, Mir210, Nprl2, Chpt1, Mir341, Hbb-b1, Mt2,
Megf10, Hspa1b, Mmp1b, Clcn6, Col2a1, Eif2ak1, Pigq, Hc, Gamt, Fxr1, Npsr1, Lim2, Mmp1a, Rps6ka3, Surf1, Capn1, Supt5, Mir26a-1, Dnm1l, Tbck, Fis1, C3, Sftpa1, Epg5, Acaa2,
Piezo2, Muc1, Gstp1, Nalcn, Ager, Tsc2, Ttc21b, Pla2g2a, Tspan8, Dpagt1, Fgfr2, Ada, Gls, Serpinc1, Ptpn11, Kcnj16, Hba-a1, Las1l, Por, Nf1, Smad7, Lep, Ces3b, Slc25a11, Ghrh,
Tlx3, Scn2a, F3, Aff2, Lztr1, Sod2, Serpina3n, Hmox1, Nos3, Tbxa2r, Mir215, Tlr9, mt-Nd5, Prps1, Mmp9, Pdcd10, Atp1a2, Ramp2, Champ1, Ace, Tnfrsf1b, Il1b, Ptgfr, Hba-a2, Camk2b,
Tlr3, Nkx2-1, Adcy9, Ripk3, Lbx1, Il10, Sftpd, Epas1, Alad, Cyb5a, Mir30a, Ndst1, Ppbp, Ccn4, Mir380, Ehmt1, Ambp, Nipbl, Egr1, Ifrd1, Tnfrsf1a, Alg1, Wdr19, Cdk13, Tfpi,
Cxcl15, Psmb9, Sod1, Adora2a, Tacr1, Afg3l2, Mir30b, Gdnf, S100a9, Alox5, Alb, Cxcl5, Cc2d1a, Ca1, Ccdc39, Myod1, Auts2, Hsd17b10, Mdh1, Mt3, Tnf, Dnase1, Kif5b, Il33, Gnrh1,
Bdnf, Mir126a, Hmbs, Pdpn, Mir99a, Icam1, Fgfr4, Lama2, Nsd2, Il17a, Prdx6, Tlr5, Mirlet7d, Pmpca, Efl1, Fbn1, Edn1, Cftr, Kmt2a, Lcn2, Scnn1b, Lta, Pla2g4a, Erf, S100a4,
Edn3, Sgms1, Vwce, Mir127, Tgfb1, Mapk14, Ghrhr, Ccl2, C3ar1, Hspa1a, Akr1b1, Ebf1, Mif, Dyrk1a, Tmem67, Bckdk, Plau, Dnajb4, Snrnp200, Mir337, Oas1g, Gabrb1, Parp1, Adrb2, Trip11,
Tnnc2, Npy, Tgfa, Armc9, Vegfa, Cxcl10, Col4a5, Mfn1, Il1rn, Tnnt2, Phox2b, Il13, Mir135b, Mir207, Mir155, Septin5, Hspa12b, Skil, Flna, Ret, Nppb, Atad3a, Mfn2, Igfbp6, Tcof1,
Mir346, Gnas, Gucy1a1, Serpinh1, Amer1, Asxl3, Cat, Cntnap1, Ccl5, Dctn1, Ralgapa1, Lct, Myo1h, Mir18, Thbd, Pik3cd, Adipoq, Mir223, Atp7a, Hspa4, Psma4, Nos2, Clcn5, C5ar1, Serpine1,
Xiap, Agt, Mir128-2, Ube3b, Magel2, Scnn1a, Mylk, Mir19a, Raf1

Identifier: DOID:11162
Synonyms: acute and chronic respiratory failure; acute-on-chronic respiratory failure; Respiratory Depression; Respiratory Insufficiency; respiratory insufficiency/failure; ventilatory depression
Parent terms: is a lung disease; is a Respiration Disorders
Child terms with annotated genes: immunodeficiency 100 (1); neuronal ceroid lipofuscinosis 15 (1); congenital myopathy 9A (1); congenital myopathy 17 (1); congenital myopathy 21 (1); neonatal lethal pontocerebellar hypoplasia, hypotonia, and respiratory insufficiency syndrome (1); asphyxiating thoracic dystrophy 4 (1); asphyxiating thoracic dystrophy 5 (1); myofibrillar myopathy 9 (1); neonatal respiratory failure (4); adult respiratory distress syndrome (118); pulmonary edema (42); newborn respiratory distress syndrome (101); Respiratory Paralysis (1); FETAL AKINESIA, RESPIRATORY INSUFFICIENCY, MICROCEPHALY, POLYMICROGYRIA, AND DYSMORPHIC FACIES (1); Hypoventilation (18); Respiratory Acidosis (1); Airway Obstruction (18); Respiratory Underresponsiveness to Hypoxia and Hypercapnia (1); NEURODEGENERATION WITH DEVELOPMENTAL DELAY, EARLY RESPIRATORY FAILURE, MYOCLONIC SEIZURES, AND BRAIN ABNORMALITIES (1)
